microRNA set: regulation of membrane lipid distribution (GO:0097035)
Species: Mus musculus
Database: miEAA, GO Annotations indirect mature

microRNAs (4):
mmu-let-7b-5p, mmu-miR-24-3p, mmu-miR-15a-5p, mmu-miR-425-5p
